microRNA set: myeloid dendritic cell differentiation (GO:0043011)
Species: Homo sapiens
Database: miEAA, GO Annotations indirect mature

microRNAs (176):
hsa-miR-1200, hsa-miR-4324, hsa-miR-375-3p, hsa-miR-4732-5p, hsa-miR-532-3p, hsa-miR-372-3p, hsa-miR-93-5p, hsa-miR-302b-3p, hsa-miR-34c-5p, hsa-miR-6826-3p, hsa-miR-590-5p, hsa-miR-5590-3p, hsa-miR-7159-5p, hsa-miR-519c-3p, hsa-miR-4316, hsa-miR-6810-3p, hsa-miR-4301, hsa-miR-1827, hsa-miR-449c-5p, hsa-miR-215-5p, hsa-miR-106b-5p, hsa-miR-505-3p, hsa-miR-181c-5p, hsa-miR-6777-3p, hsa-miR-6511a-5p,
hsa-miR-548c-3p, hsa-miR-340-5p, hsa-miR-449b-5p, hsa-miR-3666, hsa-miR-147a, hsa-miR-301b-3p, hsa-miR-582-5p, hsa-miR-6856-5p, hsa-miR-9-5p, hsa-miR-452-5p, hsa-miR-4685-3p, hsa-miR-1255b-5p, hsa-miR-6807-5p, hsa-miR-6509-3p, hsa-miR-1253, hsa-miR-6758-3p, hsa-miR-181a-2-3p, hsa-miR-1185-2-3p, hsa-miR-409-3p, hsa-miR-192-5p, hsa-miR-6865-3p, hsa-miR-940, hsa-miR-33a-3p, hsa-miR-2116-3p, hsa-miR-6792-3p,
hsa-miR-570-3p, hsa-miR-3620-3p, hsa-miR-503-3p, hsa-miR-610, hsa-miR-7151-3p, hsa-miR-211-5p, hsa-miR-544b, hsa-miR-429, hsa-miR-519d-3p, hsa-miR-21-5p, hsa-miR-4746-5p, hsa-miR-5197-3p, hsa-miR-7848-3p, hsa-miR-17-5p, hsa-miR-606, hsa-miR-548u, hsa-miR-526b-3p, hsa-let-7f-2-3p, hsa-miR-922, hsa-miR-4287, hsa-miR-4796-3p, hsa-miR-130b-3p, hsa-miR-19b-3p, hsa-miR-3156-3p, hsa-miR-519b-3p,
hsa-miR-495-3p, hsa-miR-6893-5p, hsa-miR-216a-5p, hsa-miR-19a-3p, hsa-miR-302d-3p, hsa-miR-101-3p, hsa-miR-630, hsa-miR-18a-3p, hsa-miR-3609, hsa-miR-4691-5p, hsa-miR-1245b-3p, hsa-miR-142-5p, hsa-miR-6795-3p, hsa-miR-6749-3p, hsa-miR-106a-5p, hsa-miR-2682-5p, hsa-miR-6886-3p, hsa-miR-3605-5p, hsa-miR-30d-3p, hsa-miR-6806-5p, hsa-miR-1255a, hsa-miR-23b-5p, hsa-miR-4469, hsa-miR-7162-3p, hsa-miR-7161-5p,
hsa-miR-519a-3p, hsa-miR-196b-5p, hsa-miR-370-3p, hsa-miR-655-3p, hsa-miR-335-5p, hsa-miR-24-3p, hsa-miR-6892-3p, hsa-miR-551b-5p, hsa-miR-4713-5p, hsa-miR-1185-1-3p, hsa-miR-7849-3p, hsa-miR-938, hsa-miR-519e-5p, hsa-miR-6770-5p, hsa-miR-150-5p, hsa-miR-6808-5p, hsa-miR-6867-5p, hsa-miR-515-5p, hsa-miR-595, hsa-miR-202-5p, hsa-miR-6862-3p, hsa-miR-6734-3p, hsa-miR-3909, hsa-miR-204-5p, hsa-miR-6867-3p,
hsa-miR-5688, hsa-miR-1276, hsa-miR-4438, hsa-miR-4295, hsa-miR-122-5p, hsa-miR-6735-3p, hsa-miR-3128, hsa-miR-6852-3p, hsa-miR-6748-3p, hsa-miR-6801-3p, hsa-miR-6887-3p, hsa-miR-145-5p, hsa-miR-196a-5p, hsa-miR-20b-5p, hsa-miR-30e-3p, hsa-miR-4649-3p, hsa-miR-34b-5p, hsa-miR-4455, hsa-miR-373-3p, hsa-miR-574-5p, hsa-miR-6818-5p, hsa-miR-26b-5p, hsa-miR-18a-5p, hsa-miR-3978, hsa-miR-449a,
hsa-miR-20a-5p, hsa-miR-30a-3p, hsa-miR-548ah-5p, hsa-miR-622, hsa-miR-214-5p, hsa-miR-130a-3p, hsa-miR-92a-3p, hsa-miR-329-5p, hsa-miR-6784-3p, hsa-miR-185-5p, hsa-miR-301a-3p, hsa-miR-7113-3p, hsa-miR-1910-3p, hsa-miR-6752-3p, hsa-miR-6832-5p, hsa-miR-3200-5p, hsa-miR-520a-3p, hsa-miR-454-3p, hsa-miR-6758-5p, hsa-miR-331-3p, hsa-miR-34a-5p, hsa-miR-3065-5p, hsa-miR-196a-3p, hsa-miR-3162-3p, hsa-miR-629-3p,
hsa-miR-488-3p
